# negative regulation of humoral immune response

Organism: Homo sapiens
Source: Harmonizome dataset GO Biological Process Annotations
Set type: biological process
Association: gene-biological process associations from curated gene annotations
Measurement: association by literature curation

Any process that stops, prevents, or reduces the frequency, rate, or extent of a humoral immune response. (Gene Ontology, GO_0002921)

Genes (10):
A2M, C4BPA, C4BPB, CD46, CD55, CD59, CR1, FOXJ1, PTPN6, SERPING1

Link: http://amigo.geneontology.org/amigo/term/GO:0002921
